Organism: Homo sapiens
Source: Enrichr library Virus-Host PPI P-HIPSTer 2020
Set type: human proteins that interact, or are predicted to interact, with a virus or viral protein
Resource: http://phipster.org/

Genes (19):
- ABCB11 (ATP binding cassette subfamily B member 11)
- ABCB4 (ATP binding cassette subfamily B member 4)
- CFTR (CF transmembrane conductance regulator)
- GRB2 (growth factor receptor bound protein 2)
- ITGA4 (integrin subunit alpha 4)
- SFN (stratifin)
- SRC (SRC proto-oncogene, non-receptor tyrosine kinase)
- STAT1 (signal transducer and activator of transcription 1)
- STAT3 (signal transducer and activator of transcription 3)
- TAP1 (transporter 1, ATP binding cassette subfamily B member)
- TAP2 (transporter 2, ATP binding cassette subfamily B member)
- TK1 (thymidine kinase 1)
- VCP (valosin containing protein)
- YWHAB (tyrosine 3-monooxygenase/tryptophan 5-monooxygenase activation protein beta)
- YWHAE (tyrosine 3-monooxygenase/tryptophan 5-monooxygenase activation protein epsilon)
- YWHAG (tyrosine 3-monooxygenase/tryptophan 5-monooxygenase activation protein gamma)
- YWHAH (tyrosine 3-monooxygenase/tryptophan 5-monooxygenase activation protein eta)
- YWHAQ (tyrosine 3-monooxygenase/tryptophan 5-monooxygenase activation protein theta)
- YWHAZ (tyrosine 3-monooxygenase/tryptophan 5-monooxygenase activation protein zeta)

Gene set: Yaba monkey tumor virus 121L
